PMC8046804-41467 2021 22478 MOESM11 ESM.xlsx-Del AA-TCGA-Unnamed 6 TEAD1
Homo sapiens, Enrichr library Rummagene transcription factors

Study: PMC8046804
Set type: gene sets mined from supplementary tables of open-access papers
Resource: https://rummagene.com/

Genes (188):
AADACL3, AADACL4, AGMAT, AGTRAP, AKR7A2, AKR7A3, AKR7L, ALDH4A1, ALPL, ANGPTL7, ARHGEF10L, ARHGEF19, ASAP3, ATP13A2, C1QA, C1QB, C1QC, CA6, CAMK2N1, CAPZB, CASP9, CASZ1, CDA, CDC42, CELA2A,
CELA2B, CELA3A, CELA3B, CENPS, CENPS-CORT, CFAP107, CLCN6, CLCNKA, CLCNKB, CLSTN1, CNR2, CORT, CPLANE2, CROCC, CTNNBIP1, CTRC, DDI2, DDOST, DFFA, DHRS3, DISP3, DNAJC16, DRAXIN, E2F2, ECE1,
EFHD2, EIF4G3, ELOA, EMC1, ENO1, EPHA2, EPHA8, EPHB2, ERRFI1, EXOSC10, FAM131C, FAM43B, FBLIM1, FBXO2, FBXO42, FBXO44, FBXO6, FHAD1, FUCA1, GALE, GPR157, GRHL3, H6PD, HMGCL, HNRNPR,
HP1BP3, HSPB7, HSPG2, HTR1D, HTR6, ID3, IFFO2, IFNLR1, IGSF21, IL22RA1, KAZN, KDM1A, KIAA2013, KIF17, KIF1B, KLHDC7A, LDLRAD2, LRRC38, LUZP1, LYPLA2, LZIC, MAD2L2, MASP2, MFAP2, MFN2,
MICOS10, MICOS10-NBL1, MIIP, MRTO4, MTHFR, MTOR, MUL1, MYOM3, NBL1, NCMAP, NECAP2, NIPAL3, NMNAT1, NPPA, NPPB, OTUD3, PADI1, PADI2, PADI3, PADI4, PADI6, PARK7, PAX7, PDPN, PER3,
PEX14, PGD, PIK3CD, PINK1, PITHD1, PLA2G2A, PLA2G2C, PLA2G2D, PLA2G2E, PLA2G2F, PLA2G5, PLEKHM2, PLOD1, PNRC2, PRDM2, RAP1GAP, RBP7, RCAN3, RCC2, RERE, RNF186, RPL11, SDHB, SH2D5, SLC25A33,
SLC25A34, SLC2A5, SLC2A7, SLC45A1, SLC66A1, SPATA21, SPEN, SPSB1, SRARP, SRM, SRSF10, STPG1, SZRD1, TARDBP, TAS1R2, TCEA3, TMCO4, TMEM201, TMEM51, TMEM82, TNFRSF1B, TNFRSF8, TNFRSF9, UBE4B, UBIAD1,
UBR4, UBXN10, UQCRH, UQCRHL, USP48, UTS2, VAMP3, VPS13D, VWA5B1, WNT4, ZBTB17, ZBTB40, ZNF436
